Organism: Homo sapiens
Source: miEAA, miRPathDB GO Biological process mature

microRNAs (3):
hsa-miR-185-5p, hsa-miR-22-3p, hsa-miR-30a-5p

microRNA set: neutral amino acid transport
